Organism: Danio rerio
Source: Gene Ontology annotations
Aspect: biological process
Evidence codes: IBA biological aspect of ancestor; IEA electronic annotation; ISS sequence or structural similarity

Genes annotated directly (3):
- dusp22a (dual specificity phosphatase 22a): involved in, IEA
- ripor2 (RHO family interacting cell polarization regulator 2): involved in, ISS
- dusp22b (dual specificity phosphatase 22b): involved in, IEA

Genes annotated directly: involved in, IBA (4):
kng1, plxnb1a, plxnb3, plxnc1

Further genes annotated to more specific terms (25):
tnfaip8l2a, pag1, ifngr1, znf703, gpr183a, gsc, arg1, runx1, nedd4a, cdh5, nexmifa, ap1ar, tet3, crip2, tmx1, acvr1l, mettl3, zgc:153759, cxcl8a, loxl3b, tnfaip8l2b, si:dkey-70p6.1, loxl3a, tet2, ythdf2

GO term: negative regulation of cell adhesion
Any process that stops, prevents, or reduces the frequency, rate or extent of cell adhesion.
Identifier: GO:0007162
Synonyms: down regulation of cell adhesion; down-regulation of cell adhesion; downregulation of cell adhesion
Parent terms: is a regulation of cell adhesion; is a negative regulation of cellular process
Regulates: negatively regulates cell adhesion
Child terms with annotated genes: negative regulation of cell-substrate adhesion (2); negative regulation of cell-cell adhesion (25); negative regulation of cell adhesion mediated by integrin (1)
